# uracil transmembrane transporter activity

Organism: Mus musculus
Source: Gene Ontology annotations
Aspect: molecular function
Evidence codes: IEA electronic annotation; ISO sequence orthology; ISS sequence or structural similarity

Enables the transfer of uracil, 2,4-dioxopyrimidine, from one side of a membrane to the other.

Genes annotated directly (3):
- Slc29a3 (solute carrier family 29 (nucleoside transporters), member 3): enables, ISS; IEA; ISO
- Slc29a1 (solute carrier family 29 (nucleoside transporters), member 1): enables, IEA; ISO
- Slc29a2 (solute carrier family 29 (nucleoside transporters), member 2): enables, ISS; IEA; ISO

Identifier: GO:0015210
Parent terms: is a pyrimidine nucleobase transmembrane transporter activity
